Organism: Mus musculus
Source: Alliance of Genome Resources disease annotations
Evidence codes: IEA electronic annotation

Associated genes (1):
- Npc2 (NPC intracellular cholesterol transporter 2): implicated via orthology, IEA based on NPC2 (Hsa)

Disease: Niemann-Pick disease type C2
A Niemann-Pick disease that has material basis in an autosomal recessive mutation of the NPC2 gene on chromosome 14q24.3.
Identifier: DOID:0070114
Synonyms: Niemann-Pick disease C2; NPC2; NPC2-RELATED CONDITION
Parent terms: is a Niemann-Pick disease
